# resistance to chemicals: increased (gemfibrozil)

Organism: Saccharomyces cerevisiae S288C
Source: Saccharomyces Genome Database phenotype annotations

Genes whose perturbation gives this phenotype (1):
- DGK1 (diacylglycerol kinase): null, classical genetics, increased resistance to treatment with gemfibrozil relative to wt PMID:39963806

Parent terms: is a resistance to chemicals: increased
